# FOCAD-AS1

Organism: Homo sapiens
Source: Enrichr library lncHUB lncRNA Co-Expression
Set type: genes whose expression correlates most with the named gene across public RNA-seq samples
Resource: https://amp.pharm.mssm.edu/lnchub/

Genes (100):
AMELY TMEM129 NDUFA11 ELOB ANAPC15 PEX39 C19orf25 HDAC8 TRAPPC2L PGP ENDOG SURF1 MRPL54 MMAB PARK7 COX4I1 UBXN6 ELAC1 SWI5 DPM3 TMEM42 EDF1 FOCAD COX14 ARIH2OS
NDUFAF8 PHPT1 COPRS TM7SF2 ATP5F1D NDUFAF2 ARL6IP4 NDUFA8 ATP5ME FAM174C FIS1 MYL5 MICOS13 SDSL NDUFA2 MBLAC1 NDUFAF3 AMELX POP5 TIMM13 PEBP1 FBXL9P NDUFA13 TEX264 FKBP2
BLOC1S1 SNRNP35 SIL1 MRPL40 FMC1 RPP25L ABHD14A ECI1 SMDT1 DMAC1 MRPL27 MRPL41 NDUFB2 CYB561D2 MPG PRDX5 MRPL57 FDX2 C19orf73 NPRL2 HINT2 TMEM208 DNAJC30 COQ4 LSMEM2
HDDC3 UQCC3 EMC9 SRA1 PRADC1 UQCRQ TZMP1 UQCR11 NDUFB1 ACOT8 UQCC5 COX7C SFXN4 NDUFB8 ALG14 MLLT3 NDUFB10 BNIP1 MCRIP2 FAM53A ELP6 TRPT1 CIAO2B NDUFS7 UQCC6
